Organism: Homo sapiens
Source: Enrichr library Rare Diseases AutoRIF Gene Lists
Set type: genes associated with a disease
Resource: https://amp.pharm.mssm.edu/geneshot/

Genes (15):
- GAA (alpha glucosidase)
- F10 (coagulation factor X)
- ERCC5 (ERCC excision repair 5, endonuclease)
- APP (amyloid beta precursor protein)
- GLA (galactosidase alpha)
- EFNB2 (ephrin B2)
- INA (internexin neuronal intermediate filament protein alpha)
- NOTO (notochord homeobox)
- ACE (angiotensin I converting enzyme)
- FAP (fibroblast activation protein alpha)
- F7 (coagulation factor VII)
- WASL (WASP like actin nucleation promoting factor)
- CA2 (carbonic anhydrase 2)
- CHUK (component of inhibitor of nuclear factor kappa B kinase complex)
- TLE5 (TLE family member 5, transcriptional modulator)

Gene list: Factor X deficiency congenital
